microRNA set: negative regulation of isotype switching to IgA isotypes (GO:0048297)
Species: Homo sapiens
Database: miEAA, GO Annotations indirect mature

microRNAs (1):
- hsa-miR-186-5p
